Organism: Drosophila melanogaster
Source: Gene Ontology annotations
Aspect: molecular function
Evidence codes: ISM sequence model

Genes annotated directly (5):
- tRNA:Pro-CGG-1-1 (transfer RNA:Proline-CGG 1-1): enables, ISM PMID:26673694
- tRNA:Pro-CGG-2-1 (transfer RNA:Proline-CGG 2-1): enables, ISM PMID:26673694
- tRNA:Pro-CGG-2-2 (transfer RNA:Proline-CGG 2-2): enables, ISM PMID:26673694
- tRNA:Pro-CGG-2-3 (transfer RNA:Proline-CGG 2-3): enables, ISM PMID:26673694
- tRNA:Pro-CGG-3-1 (transfer RNA:Proline-CGG 3-1): enables, ISM PMID:26673694

GO term: CCG codon-amino acid adaptor activity
A triplet codon-amino acid adaptor activity that recognizes a CCG codon.
Identifier: GO:0033424
Parent terms: is a triplet codon-amino acid adaptor activity
